Organism: Homo sapiens
Source: Enrichr library lncHUB lncRNA Co-Expression
Set type: genes whose expression correlates most with the named gene across public RNA-seq samples
Resource: https://amp.pharm.mssm.edu/lnchub/

Genes (100):
ADAM12 ADAMTS14 ADAMTS2 ADAMTS5 ADGRA2 ADPRHL1 ANGPTL2 ASPN BGN BMP1 CAPZB CCN4 CD209 CD248 CD276 CEP295NL CHSY1 CHSY3 COL16A1 COL1A2 COL5A1 COL5A2 COL6A1 COL6A2 COL6A3
COLGALT1 CRISPLD2 DCHS1 DLGAP4 DPT EMP3 FAM114A1 FAP FBN1 FOLR2 FSTL1 GPC6 GPX8 GXYLT2 HS3ST3A1 HSPA12B HTRA1 HTRA3 ITGA11 LGALS1 LOXL1 LOXL2 LPAR1 LRRC15 LRRC32
MAFB METRNL MFAP2 MGAT4D MMP13 MMP14 MMP2 MRC2 MSANTD3 MXRA5 MXRA8 NID2 OLFML2B OPN1SW OR10G3 OR10W1 OR12D3 OR4C16 OR4D9 OR51V1 P3H1 P4HA3 PCOLCE PDGFRB PHETA2
PLEKHO1 PLOD1 PLXDC1 POSTN PRAMEF18 PRRX1 PTGFR RAB23 RAB3IL1 RCN3 RGS3 SCARF2 SERPINH1 SGCZ SH3PXD2B SLC36A3 SNAI2 SPHK1 SRPX2 SZRD1 TICAM2 TIMP2 TRAM2 TWIST1 ZIM3

Gene set: LINC00547
